# BCLAF1 (BCL2 associated transcription factor 1) (part 3 of 3)

Organism: Homo sapiens
Source: TFLink, small- and large-scale evidence

Targets, continued:
NOL8, TAL2, MAML1, METTL14, GCAT, PGPEP1, WDTC1, ELAC2, PABPN1, RNF126, NEK10, ANKRD13D, KLHL32, LINC03040, TWNK, EPB41L4A, CEBPA, MYD88, DIS3, FAM78B, MGAT5, NFKBIB, ATG3, CFDP1, BAALC,
ZNF608, MSANTD1, GUSB, H1-2, AFG2B, KANSL2, ZNFX1, EEPD1, MIMS1, WDR45, E2F1, GIGYF1, SOX9, SF3B2, ROR1, ZBED6, RHOT1, ZNF561, BNIP3, EIF3B, CNR2, ZCCHC9, CYB5D2, CSKMT, SS18,
CNOT6L, GPAA1, TRAV26-2, OXCT1, TCF19, NDUFS8, TXNRD1, P3H1, ZNF850, GPNMB, HAGHL, ZSWIM1, ZBTB39, PCNT, MSANTD2, AJUBA, POLR2G, RNF24, RRAGC, SLC38A10, WDHD1, C2CD4A, ARF1, KLHL24, ALOX5,
TMEM131, NANOS3, DUSP6, MRPL27, ZNF366, CDK9, TPRA1, ACTRT3, QPCTL, DNAJC1, ZCCHC7, HEY2, ICMT, ABLIM3, TMEM175, VAMP5, UQCRH, PALS2, RSBN1, MBNL3, FBXO41, GNPAT, COX19, MSGN1, STX12,
METTL25B, FXYD2, AIMP1, ACTR8, CCL16, DFFA, POLR3F, MST1R, AQR, AP4M1, ANKRD12, CXCR5, ULK2, CEP131, HEATR1, ECE1, GPHRA, RBFA, DYNLRB2, GTF3A, LTAP1, PDCL3, ZNF596, SFTPB, HDAC2,
FBXO42, SLCO4A1, EIF3G, HDAC3, ODAPH, VPS8, CIPC, TBC1D1, ANKRD52, CLPTM1, SMAD4, GOSR2, DHODH, SHC1, MINDY1, H2AC14, TBC1D31, STOM, PLCG2, LRP2BP, FASTKD3, SMC5, FUNDC1, RPUSD2, RGS19,
MIF, CHRM1, ASAH1, SLCO5A1, INTU, ARF4, TRAJ12, ADO, BAP1, P2RY10, CHAF1B, MADCAM1, QSER1, NABP2, HECTD1, CITED1, TBC1D14, NCR3LG1, CDK13, SECISBP2, LGI4, PRAME, MRPL4, VAMP2, CC2D1A,
PNPT1, MYO3B, PYGM, E4F1, KCNIP2, PTPRU, SIAH2, SEMA7A, PIBF1, ZNF416, LLGL2, LIAS, PKD2, CCDC88A, HSPA14, DYNC2I2, LPCAT4, FIBCD1, PDLIM5, DCAF8, SPATA13, ZNF736, ABCA3, GSE1, FAS,
YDJC, MARCKSL1, FAM53C, HMGN2, BRWD3, METTL2B, SMIM7, ZDHHC12, AUP1, POLH, RDH14, SLC1A4, IGHV3-21, CNOT3, ROPN1L, TNFRSF1A, ICAM4, SOCS7, JAM2, MBNL1, MFSD6, LHFPL1, SCRN3, PROB1, KIF2A,
SERPINH1, ATP6AP1, TIFA, PRELID2, DNAJC27, PRELID3B, SLC3A2, ATP6AP1L, LSM2, CD46, METTL25, COL11A2, HJV, BAZ1B, SCN3A, PAK2, THEM4, CMC4, ZC3H7B, CHAC2, PHACTR2, DNAJC24, PCED1B, VAPB, LRRC8B,
REPIN1, NKAPD1, MECR, MIX23, BUB1B, STC2, ZBTB49, B3GALNT2, CFP, MRPL28, STK4, SERTAD2, RRP1, KPNA2, SEMA4F, IZUMO4, TGFB2, PMPCB, BRD3OS, MORN1, NAGLU, CDADC1, CCDC6, TRAIP, ZNF589,
PLSCR1, C2orf81, ZMYND12, RABGEF1, CPSF4, DONSON, DEMA1, EHBP1L1, NDRG2, DYNLRB1, DNAJC21, NKTR, CHTOP, ALG10, RILPL1, MTAP, ITCH, INSIG2, ARL1, SEC31A, THOC6, RANBP3, RNF19B, CDC6, ZFP1,
LAMTOR2, GPR155, CTDNEP1, TMEM106A, EEF1AKMT4-ECE2, PPP4R2, CACNB3, ATP6V1G2-DDX39B, C1orf74, ZFP82, MRPL50, ATP23, INAVA, ILF3, LRWD1, PARP14, H2AC20, PLEKHO2, TMEM131L, BHLHA9, XPNPEP1, FOXN2, HPS4, ZNF524, YPEL1,
TNPO3, ZFP69B, ZNF555, WDR6, MOSPD2, SIDT2, RAB39A, TCIRG1, ELF2, RUFY1, KMT5A, UCHL3, RTL10, PEG10, H1-3, PAPOLG, FAU, RAPGEF3, WDR7, MYOM3, PLS1, ESYT2, PDSS2, CCDC121, MYOF,
IP6K1, ARL4A, SRM, STK17A, OGFR, ALDH5A1, ZMYM2, UBE2Q1, SEC61B, DOCK2, OGFOD2, GRAMD1B, CCDC163, CCDC42, ST20, RIF1, HSPA8, POLR2B, ADAT1, ZBTB7A, ADPRH, ZFAND5, PYURF, SYT11, RUSC2,
UBR3, CTBP1, SEC13, GPR19, NUTM1, ZNF732, ADIRF, PTCH1, AKAP11, CABYR, IL32, STAU1, KDM2B, TICAM1, WHRN, ADD3, BLTP1, SERPINB9, DPP9, SLC29A2, EPS15L1, H2AC11, FYB2, CTSO, IER5,
MAP3K4, PRPF40B, MDFIC, RIOX2, LCT, IFT25, PRICKLE4, ZRANB3, NDUFAF7, RPS6KA2, CARS2, ITGA3, LTV1, DENND6A, ARHGAP12, ZAR1L, VPS4B, POLR1F, CEND1, RBM4, SLC12A8, GFUS, BMPR2, NOP10, CFL1,
REL, CCR5, PFN3, DLG5, SMARCAD1, ECM1, AKT2, DDI2, AKR7A2, ZNF700, SAP18, PGBD1, SLC23A1, MAPK3, TRBJ2-3, CREBRF, RPL13A, GPN2, MDK, TRAPPC14, KCMF1, SLC25A6, LARP1B, FAM135A, JUN,
KIFBP, POLR3B, TTLL10, DPH6, HAS3, XPC, ENSA, CCDC78, KCNH7, SPTA1, CCDC126, ZEB1, LRRC24, ZNF408, RPAIN, HADH, NOP16, CLEC2D, TMBIM4, SAP130, FCRL2, RRM1, MED18, CTNNBL1, SDCBP,
INVS, DNAJA1, H2BC9, HSBP1L1, CDK17, TERF2IP, INTS5, ELAVL3, JCHAIN, RGP1, ZNF18, ZNF516, GADD45GIP1, PGCKA1, SLITRK5, TRMO, BORCS7-ASMT, GRIN2A, PNKD, ZBTB20, TRAT1, POLG, SRP19, RHOT2, UBAP2,
IL5, SLC9D1, PCDH12, TUBB4B, GBP3, ANKRD36B, BPGM, CENPO, TRAM2, RFX5, CCNB1, TESK2, POLD1, CLIP2, ANP32B, TWF1, CRTC3, TPGS2, USP36, RAB11B, NCSTN, PLD6, MED6, ADRM1, TTC22,
PRKX, MAMDC4, ZNF691, PPT1, RPS15, RPL22L1, NKIRAS2, RAB3IP, PABPC1, TSPYL1, MAPK1IP1L, ARPC2, MRPS15, NDUFAB1, PLEC, NIFK, CPT1C, P4HTM, COG3, RTP4, FBXO15, NOSIP, EBPL, EIF5, SLC35B3,
MICU1, KCTD20, TDRD7, SHE, STAP1, RAB35, TESC, TIGD2, NFKBIE, DCP1A, TMC6, RSBN1L, NUDT21, ZNF382, AFF1, ADSS2, ARMC9, WDR77, IL17RB, CCT4, ITPKB, AP2A2, HNRNPLL, HDGF, CEP63,
DNASE1, SNRNP48, DHRS12, AK6, IKBKE, ACVR1B, PPP5D1P, RNF103, CUL7, RRAGA, EEF1B2, STAP2, PFDN5, BICD2, TRABD2B, RITA1, GPCPD1, HBS1L, MIPEP, HIBADH, CTNS, VTI1A, CDC37L1, SLC1A5, ZDHHC6,
TESK1, CLDN6, CFAP52, NMRK1, LRRC8C, VAMP1, USP20, LIG4, TCF25, WDR87, VCPIP1, GPR148, CARS1, NOLC1, RAB11FIP3, RALY, PRR14, VPS13B, ZNF74, ARL2-SNX15, PRMT5, MCM5, EPHB6, CDK1, CKAP5,
IL20, RAD9B, SDSL, RPL9, FCRL5, PARP16, C3orf86P, TRAJ36, ZNF77, ZNF322, NUDT13, FANCB, TATDN3, UGP2, ADISSP, CCDC38, MCM3, CHST2, SPIRE2, TMSB15B, RAD23B, ORC4, TYSND1, ANKFY1, KIZ,
REXO1, CCDC85A, VPREB3, CTU2, ZDHHC14, PRR11, ZNF367, ETFA, CRB2, IRF2BP1, STX4, HLX, KIF3B, XKRX, MIS18A, BSCL2, YBX2, PADI1, NECTIN2, USP53, SLC12A1, AP1G1, MRPL30, TENT4A, TALDO1,
PCID2, ACP1, KLRG1, MAGEH1, TREML2, SARNP, CPPED1, TNFRSF10D, MVK, AHCY, HLA-DOA, HCCS, PLEKHM2, GATM, GRSF1, PRICKLE1, KCNG3, CCAR1, PRPS2, MTCH2, VASP, BRF2, ATP8B3, SURF2, DUSP10,
PICALM, DNAH3, TMEM41A, CD164, MCRS1, OGT, BLOC1S3, PUS7, IGF2BP2, AOAH, ATP6V0E2, DENND4C, RFX3, IQCH, LIPH, MTCH1, FNBP4, EZR, UNC119B, RTN4IP1, ZNF430, TRMT13, CD55, RTF2, MTNAP1,
ERAP1, MOCS3, ABT1, IMPA2, DCAF13, PHB1, CCDC124, ASPSCR1, SMAD7, FNDC3A, LSM5, UQCC4, ACTR5, DCAF11, SEC16A, FGF9, TMEM238, EME1, MBD1, HS2ST1, LDLR, ZC3H13, DDX60, TNFRSF10A, ZNF81,
CFLAR, PET117, CELF2, SNX25, CDK5R1, STRN, SCD, RCSD1, CWF19L2, DAP, PPIA, FADS2, NSL1, PKNOX1, EEF2K, ZKSCAN8, PGAM1, APEX1, RXFP3, SIRT6, FGD6, PIP5K1A, MRPL39, TMEM106C, MB21D2,
WASHC2A, NEIL3, ERMAP, SARS2, RWDD2B, BCL2L2, LARP4B, FUS, SRPK1, GYS1, SPATA20, NCLN, RBBP5, TGIF1, CFAP53, UBE2I, ZC3H6, FCAMR, UBE2V2, ZNF444, TMBIM6, USP35, POLK, CHRNE, ZNF789,
PHF3, SSNA1, PIH1D1, FMNL2, CSTPP1, ZNF584, CSK, RNF167, RPS6KA5, KCNH2, MCUB, ETFB, CSPG5, PPAN, RP9, CCDC59, GTF2H4, LCP1, GATAD1, CACNA1S, NT5C3A, COP1, KCNN3, RAB1A, RPL35,
CUL5, NR2F1, CCDC102B, FGF8, LARS2, FARP1, IL19, RSPRY1, PSMD12, CREB3L2, ZNF7, FMR1, SFTPA2, SIRT1, CENPE, VILL, RUFY2, CYP46A1, NDOR1, LRCH3, PPP2R1B, PTPN22, COX5A, ABHD14A-ACY1, ELP4,
TBR1, ORAI3, WDR82, NUDT19, HIP1, HACD1, ITGAL, DHX9, TYW1B, RANBP6, BHLHE22, ZNF592, SRSF4, TBC1D8, ANGEL2, RP1, FJX1, CMSS1, PPP3CC, ZFPL1, C8orf82, HACD4, VPS39, SMARCA5, PCLAF,
SLC25A22, TLN2, OIP5, ACLY, RHBDD1, VSIG10, SNRPD2, SEC23B, RPL28, SIN3A, TBX10, C8orf33, ABCC5, ARIH2OS, CIART, SLC25A46, PHACTR4, OBI1, MLXIP, C2orf76, MTRF1L, AKR1D1, LDLRAD3, RAB31, SCMH1,
NASP, CAPRIN2, YTHDF1, SART3, TRMT61A, MX2, ELAPOR1, COL20A1, CCDC86, IRF4, MYT1, THAP11, ATP5PF, HIRA, DDX27, MRPS35, LRPPRC, PIGN, PSAT1, GALC, EIF4E2, TBX4, TRPC4AP, ZNF397, FAM229B,
LYN, WDFY1, ZFYVE28, TTC3, RAB4A, RHBDD3, BCDIN3D, AIG1, MLLT6, GIT1, HMOX2, TARS1, SRF, EBF1, SCN1B, STPG4, TSPAN10, ZHX1-C8orf76, KDM7A, PABIR1, HOMER2, CDK6, PDIA4, ITGA9, COA3,
FBXO31, CRPPA, MSL3, ACOX3, KLF10, EMX1, GIT2, SLC39A14, PLEKHG7, OSCP1, KRTAP5-10, ZNF770, ACVR1, PEBP1, NINJ1, ATG14, KDM4B, PPP1R16B, SRR, EWSR1, XPOT, ANKS1A, SMPD1, SRBD1, PSMD3,
ABCF3, MAIP1, C9orf85, TMEM52, ZNF780B, TMCO1, TPMT, ATXN7L3, NHLRC4, NUBP1, APC, AGBL5, TIMM8A, EIF2AK4, OPN3, PER1, TINF2, GNPTAB, TRMU, NFKB2, DRAP1, C22orf39, SUPT6H, NEK7, CLCN5,
MARCHF8, ZNF695, ZNF846, NPC2, MC1R, LIMD2, KIF14, ATP6V0C, CCDC110, ABI2, TMEM232, AP3M2, TMEM138, TPRN, HECTD4, NR4A1, GIMAP2, CPLANE2, PRMT2, SP7, SLC35B4, ARAP2, CELF1, PANX1, MPND,
WBP4, SLC25A10, SLC10A3, THAP8, NAP1L1, TSC22D4, IRS1, ABCA12, PDP2, RPLP0, IL17RC, CCR9, TRIM35, PSPC1, PIF1, IRAK1BP1, TNFRSF1B, SF3A3, MRPS18A, ZP3, NOA1, REXO5, ZNF585B, RAD21, ZFYVE1,
NUDT16L1, CABIN1, ID1, BRAF, ABHD18, CETN3, KLHL22, AGO2, COX5B, ERMN, RAB29, NCAPG2, PKIG, CRBN, UBE2V1, DCTN4, PTBP2, ZNF48, CHCHD2, GTF3C6, FAM24B, CLTB, DAND5, GPATCH4, DEXI,
IGHV3-48, YBX3, TRAJ25, RNF125, ABLIM2, CSNK2A2, PSMG2, ACP6, BORCS8, COMMD2, TYK2, RWDD4, PPM1G, RRP36, CHFR, KCNA6, HDAC6, ZNF607, TM9SF1, PDE7B, RPL26L1, CDKL5, MATCAP1, HPS1, HARBI1,
GUF1, SMCO4, RACK1, ENTREP3, PSME1, DHTKD1, PPWD1, MFN1, COA5, MC5R, STN1, ZNF185, MFN2, ZFR, PPP1R15A, FAM234A, FAM187A, TNRC6B, MEIG1, NT5E, PPAT, BTBD19, KCTD3, MCL1, MGST3,
CHIC2, PMVK, TMEM273, EPHB2, SAMSN1, RELT, FTSJ1, ZNF329, HOXB9, TOGARAM1, ZNF528, PEF1, CAP1, CFAP20, STIP1, DHX57, BAZ2B, SIGMAR1, CCNL2, NFKB1, ZFHX2, FBXO17, PPIF, CSNK2B, NELFCD,
TRIM28, AVIL, ZNF684, ESRP2, ACOT13, PALM2AKAP2, QRSL1, SPRY2, UBR7, BLMH, IMMP2L, SNX16, RCC1, KPNA1, BAG2, ANKRD13B, CDCA7, RBBP9, CCDC175, SMARCD1, SH2D6, TOMM20L, CEP57L1, TSPYL2, CD244,
SRCAP, TAF3, TMEM35B, RPL7L1, CAPG, FANCD2, HOXB5, ASB5, STK3, ASB1, KCNK5, BIN3, MYL12B, JAG1, UCK2, APBA1, STK25, SPATA32, UQCR11, RENBP, RPS21, TAS1R1, KLHL9, SAAL1, DALRD3,
DTNBP1, GDPGP1, KIF16B, COMMD4, PARVG, PRICKLE3, MTM1, EXOSC1, NPFF, TLNRD1, PTPN1, HNRNPR, FRMD8, DPH2, ARFGEF1, IL10RA, TRAJ9, TRAJ44, MRPS7, RMND1, S1PR1, N4BP3, POMK, TZMP1, KIF2C,
SLC25A28, EFHD1, SSTR2, WHR1, TACC1, RPL17, BOD1, JKAMP, RDM1, POM121L2, POLR3GL, RBM23, FKBP9, P2RY12, SMCHD1, IFT140, ATP6V0A1, ACSL3, WDR43, ANKRD54, SEC24C, MCOLN2, LRRC34, YBX1, PCNX1,
NR2C2, SMIM20, HSPA4, TMEM248, PGAM2, TRIM46, NUDT18, INKA2, ADCK1, SLC25A5, CDKN2D, ANKLE2, NAPA, EFNB1, CPEB3, TBC1D10A, SESN2, CCL15-CCL14, PLGRKT, TAP1, TAOK3, COX11, POLR2D, XPO4, IFIT3,
SPA17, AP3B1, RPS13, NCOR2, PIGBOS1, BRMS1, MTCL2, ACADM, TMEM33, DNPH1, MED13, BRICD5, SELENOS, SIRT4, PHF23, CKAP2, TRAPPC4, NUDCD1, B3GNT4, PGM3, GIMAP1-GIMAP5, TNFSF14, OPA1, COMTD1, MAK,
NRXN2, JMJD1C, BUD13, TNFRSF17, OLA1, ZNF674, OR51E2, FAM43A, PREPL, CLIC5, PRMT1, C5orf34, DLL1, CHAF1A, FNBP1, SUSD3, CCDC22, USP9X, SHPK, ANKRD39, MAP3K12, DUS1L, CENPL, CHAT, YIF1B,
RAB5A, SLC30A1, MRPL42, HNF1B, RSF1, RAP1GDS1, NPW, ID2, GTF2A2, RERE, GALNT7, ATG10, H2AZ1, IFFO1, CCDC159, BCAR3, ACTA2, CEP135, CLCN3, TIMM9, HYCC1, TRAJ46, TMSB10, DYNC1H1, HBE1,
PPM1L, SLC8A3, FAM91A1, RPGRIP1L, TMEM143, DFFB, EI24, C21orf58, NKD1, ANKRD16, DARS2, RALGAPA1, RALGAPB, LSM14A, PAF1, PFN1, FLAD1, CDC45, LIG3, OSBPL6, RPP38, ZNF28, BSND, TUBGCP5, PPP1R9B,
RBM5, ZNF710, ENKD1, ETAA1, SUB1, TIPARP, MTERF1, NUFIP2, POLR3D, SNAPC5, ZDHHC3, KIF20B, PSMD1, BRD3, SKA3, TSC22D1, ZNF227, TSPOAP1, DNLZ, CDC123, UBE2D3, DOCK7, KAT2B, FBXL8, TM6SF2,
NCOA6, IRAG2, ATP5MC1, SAFB2, ESR2, NLGN3, CNBP, CDK12, KCNAB3, TUBG2, ZMIZ1, TEKTIP1, KLHL18, ALG1, ENO4, PRKAB1, MSH6, ZNHIT2, ZNF25, ZNF461, AKT3, SRGAP1, ACAD8, GLI1, VPS26B,
MAD1L1, ATXN7, RABGAP1L, TBCCD1, XRCC4, TLE2, BLTP3A, MIOS, FAN1, DNAJC25, GTF2B, RAB8B, TSN, SUGP2, ZNF571, MORF4L1, ARHGAP24, CD101, OTUB2, SLC25A51, DUSP2, PM20D2, CENPQ, INTS15, CEP192,
VPS37B, ZSCAN21, TRAJ37, GSN, H2BC5, COX15, RNF6, TAPT1, FBXO34, DYNLT1, H2AC6, IL1RAP, CENPP, SLC26A2, EPB41, MPHOSPH8, ZNF10, MARCHF7, SLC38A6, POFUT3, UBR5, GSAP, AGPS, ELOVL6, KCTD9,
SMPD4, UHRF2, SIPA1, PDIA3, RNF34, RCOR3, NDUFV2, USP7, CSF3, LIX1, ZNF790, DDX50, KDM5B, IL1B, TBCEL, ABHD15, SFT2D3, SF3B4, FOXN3, MZT2A, GRK2, OGA, SLC29A3, ZNF317, TFAP4,
DSE, ZNF724, TMEM69, LTBP4, BTBD10, NUP54, GK5, CAMSAP2, NAA38, HNRNPD, DENND5A, KIDINS220, ARF6, PSMC5, RAI1, POU6F1, SPTBN4, ZNF652, ATF7IP, TMED2, DCAF4L2, UBTF, SCAF1, EHHADH, PTPN7,
TLE6, NOL11, TATDN1, PWWP3A, CD70, PLCB3, RPN1, CCR8, ST6GAL1, TP63, TYMS, MFAP1, TRIB3, DCLRE1B, ACY3, EIF2B3, H2BC3, ALPL, ANAPC15, PARP15, AMBRA1, CENPBD1P, SRI, FPGS, NHSL1,
APBA3, CHCHD3, GABPA, MRPL32, NXPE3, ENTPD1, PEX12, PRKCE, SDAD1, HDGFL3, CDKL3, FKBP14, REXO4, SLC17A6, COX7B, GNG5, TP53I13, CABLES2, GTF2H3, ZNF383, MED8, DOK1, RARS2, GDI1, KEAP1,
ENPP3, TRNAU1AP, CIAO1, TNIK, STIMATE, NAA30, TGS1, KLK15, NUF2, HSPB6, SPACDR, RFC4, MED12L, RPL5, DCAF5, TRPC1, MTX2, SPTLC2, ATF7-NPFF, PLD3, ALAD, MKKS, TEX9, UBE2F-SCLY, FBRSL1,
METTL2A, HTT, RBM15, TMEM126A, LRRC37A3, HSPE1-MOB4, LSM7, IDNK, GBP6, ELF1, FANCE, N4BP2L2, RMND5B, MED20, CENPM, KCNJ2, CPNE8, VPS54, SCAMP1, CASK, SIGLEC10, PYCR2, MYLIP, TLCD4-RWDD3, TEX30,
ASCC2, IGHD3-9, UAP1L1, SORT1, SAMD4A, MRPL1, CTSH, FNDC3B, SLC15A4, TRPV3, FAAH2, ITPKC, PDLIM7, CEBPB, ARID4A, URB1, APPL1, SLC35F6, HEXIM2, SPHK1, PYCR3, NARS1, ADAT2, MRI1, ICAM1,
DOP1A, PRPF8, ZNF346, CFL2, CD99L2, VMP1, ASH1L, CABLES1, ZNF880, ATF6, RCBTB1, ERMARD, DHRS3, ST6GALNAC6, KLHL27, HINFP, TECPR2, SNAPIN, DEPDC5, PIP4K2B, SMAD5, MFHAS1, FITM2, RBPJL, SUGP1,
TNK2, DGKE, SLC38A1, ARHGEF1, NUS1, DHX8, MRPS27, PARP2, VAC14, EFEMP2, LNP1, AFG2A, MAP2K2, STAT3, EIF2A, IPCEF1, GRK4, ISL2, ARL2, ZNF417, ABCC12, FGR, ARAP1, MCM6, EIF4E,
DDX20, ARL8A, TMEM107, TTC39C, TUSC2, RAC2, SIK3, TNFRSF8, IFT88, MNT, RNASE11, NCOA2, IPMK, GNA13, RAB40B, PIGP, MYO1G, ARFRP1, DTWD1, IFT38, IL17RD, ZNF586, B4GALNT1, IDH3G, IL6ST,
NIT1, VWA7, ABHD3, SLC35A1, CCDC71L, RFC3, CAMK2G, RBM34, CDKN2C, NF1, SDCCAG8, ANKRD11, MYCL, POFUT4, NDUFB3, HBP1, TTC9C, TXLNA, USP38, PAAT, SLC22A15, UTS2R, TMEM45A, FCMR, ATG4A,
ADAR, GPX4, INTS4, ZBTB1, GHRL, JAGN1, BAP18, TSC22D3, INO80, CHCHD5, STAG2, SPOPL, USP1, SLC35E1, PLEKHA1, CATSPERG, INAFM2, LMNB2, TMUB1, CCL25, TMOD1, PLK4, PEX3, STARD5, DNAH17,
TMEM217, MDH1, VANGL2, DSN1, HSPA13, ATP6V0D1, AGK, ERGIC1, KTN1, ARNT, TMEM187, TPBG, TM7SF3, SPG21, AK4, UBL4A, FBXL3, FAM204A, SFMBT2, NICOL1, XRCC1, NUBP2, HMGN3, UBE4A, DNAH7,
RNASEH2B, MTFP1, VEZT, TNFRSF13B, TRIM6-TRIM34, RGS10, FAM111B, ACVR2A, TTC32, LCP2, PLK1, RASSF1, RPS5, DGKZ, NDUFA12, RETREG2, ITLN2, ZNF665, ADGRE3, RFC1, C15orf40, MARCHF2, FERRY3, OSGEPL1, FCHO1,
GCC2, FBXO32, ZNF778, PTPN23, SSBP1, SRGAP3, NEGR1, EXTL1, SLC39A13, GAN, CAB39, SH2B1, SLC37A1, ARFGEF2, STYK1, STIMATE-MUSTN1, TRIM65, SOCS1, MAP3K2, SLU7, MRPL44, SFPQ, DHX29, ARRDC2, L3MBTL2,
DRC5, ZNF225, MRPS34, ATP6V1B2, RXFP4, GATAD2A, PYROXD1, TIMM50, HSPD1, CHAMP1, BRI3, FUCA1, ZBTB35, CYRIB, MRPL10, PDK2, TRIM21, UBE2T, AGPAT4, RAB3D, OSBPL11, DUSP1, SETBP1, FOXC1, ALG12,
BCS1L, ATF4, DENND2A, NSUN2, ARMC5, PI4KA, NSMCE2, TLR1, TNFSF13B, TRAFD1, MZT1, RFX1, APEX2, NDUFA6, FAM13A, CINP, NACC1, PPP4C, MED1, CDPF1, TNFSF10, UBFD1, MTHFD2L, PCK2, CD300A,
ACADVL, TMEM65, TK2, RS1, ZNF550, MAX, SCAF8, MYL11, EIF4G1, CCDC92, TRMT5, BAX, RAD1, EIF1AX, CARHSP1, ZNF615, C19orf48P, LACTB2, EFNA4, CCL27, MARK3, PSMA7, VRTN, DVL1, GAB1,
CDCA2, TAFAZZIN, ERGIC2, TP53BP2, GPATCH3, EYA3, ZBED4, PDPK1, RPS20, XPA, VPS37A, TOR4A, ERCC8, CLDN1, NDUFA10, PIGW, DZIP3, SEC61A2, NAAA, SNAPC4, COL9A3, RNF38, RAMAC, PDE5A, PBX2,
TSLIG3B, MARCHF9, BUB3, DSCC1, RSPO2, ZNF501, TNFRSF21, CELSR1, TAPBP, GEN1, BHLHE40, EPS15, ALOXE3, ZNF354A, GORAB, UBE3C, SBDS, ILDR2, CMC2, TYROBP, LBX2, CCND1, ZFYVE19, CTSA, PDXK,
SOX7, CLTCL1, CDK8, UBE2A, RBX1, PKN2, SIN3B, PEX1, INTS7, YTHDF3, ANP32A, SPRED1, SMIM12, MRPS16, NELFE, RAB19, DCLRE1A, ST3GAL4, TRUB1, GOLGA4, PNN, MTA2, BTF3L4, ABCC10, SLFN13,
HACD2, CA2, SNX14, MYO9B, DENND2D, OAZ1, IFI6, NUMBL, KHK, PMPCA, SLC9A8, CRY2, TTLL4, TMEM184C, LYSET, LPAR2, SHF, DYNC2LI1, PIGF, SPPL2A, ZNF749, ATP6V1G1, TMEM242, TBCC, EVC2,
AATF, PRDX3, RUSF1, CCT8, CENPC, ITGA1, ABCD4, TRERF1, HLA-DMA, ZNF585A, CHPF2, TMEM74, INSRR, NIF3L1, TOMM20, CD48, KLF13, VIRMA, GTF2F2, ZNF837, SYCE3, SDHAF3, SLC9A1, FAM185A, DDX42,
BZW2, DPM1, PTOV1, KCNK12, MYL6, FAM174C, TBC1D17, WDR20, SCAPER, TMEM60, CBLL1, HNRNPL, GNAT2, WASHC3, TLN1, KCNJ4, GUCY2D, MED23, REEP2, ATF6B, AKR1A1, PRCD, TAPBPL, SOCS4, HEPH,
SUDS3, TTYH2, KIAA0513, CHSY1, GMDS, PSMG1, SLC2A4RG, ZNF566, CCDC138, IBA57, SUCLG1, OXTR, RAB43, VAMP8, CFAP221, MAPK8, RNF44, UBE2E2, DCAF17, NVL, AGPAT3, PACS2, CCDC30, MTMR9, ZNF70,
SNX33, VRK3, CENPK, LANCL2, RGS14, ZNF276, GNL3L, TSEN34, KCTD12, GTF2E1, MORC2, AKAP5, PRKAG1, BMP1, KCNAB2, SMG1, SMIM10L1, NUP98, PRELID1, PSMA2, CEACAM7, RAD51B, MAP3K7, C5orf63, RELL2,
NMT1, CHST6, HECA, ZNF420, SERINC3, MAP3K9, MED25, TRIM13, AKAP1, PAFAH2, RNF114, ADAT3, HLA-C, UBE2H, SEC11A, ZNF569, MLLT3, GEMIN6, ATP8A1, ZNF549, VCF2, SAMM50, CCDC66, CD44, TTC13,
AHI1, IGF2BP3, XRCC6, NAGK, ATP7A, ST3GAL2, IL18BP, UBA5, EMC10, VCAM1, LY96, S100B, ACTR1A, ZNF143, ETFRF1, IGLV6-57, SPATA2L, DOCK9, SOD1, VPS33A, BOLA3, SENP5, STX18, PGAP1, SMIM30,
CD6, MAP2K1, FAXDC2, TBC1D13, PECAM1, LIPE, TRAJ54, NUDT3, ACVR2B, WDR33, SH3KBP1, GALNT1, TEDC1, IFNG, P3H4, F8, LSM14B, ZFAND3, DNAJB11, PTPN4, EPB41L4B, OGN, ATG5, TKFC, TRIM38,
IRF8, CIC, SLFNL1, KYAT3, CCDC141, ATG13, ATP2A2, ZNF282, NHEJ1, UXS1, ID3, NAMPT, PAN2, FAM53B, RNFT1, EEF1G, CCAR2, ATP8B2, ZNF391, HS1BP3, SLCO4C1, ALDH3A2, SNRPE, PAGR1, EFR3A,
MRPS18C, ZNRF2, AIDA, COQ4, LOC112694756, EXPH5, BRPF3, CDK5RAP3, ALG8, PDGFA, TOR1B, TNFRSF13C, ITGB1, RIOK3, RNF40, PPOX, CASKIN2, EPN1, BTBD1, ANKRD36C, ZFPM2, FAM3C, MITD1, GATC, TUBD1,
MBLAC2, RPF1, ALG6, GGCT, EPDR1, ATP11B, C1QL4, OAS2, CCNP, TRAM1, ARL2BP, DUSP15, DDX28, HIVEP1, WIPF2, TIMM29, ERI2, FAM133A, CLASP2, SAXO2, CCL17, ZNF713, BROX, ZNF768, C19orf38,
RHEBL1, YWHAG, LILRB1, ARHGEF3, RPUSD4, VPS25, CDK11B, GDF1, KCNC4, TACO1, RILPL2, ASB4, TRAJ7, TRAJ17, RRP9, CSTF2, UTP15, LARGE1, TMEM132A, SLC1A1, SERTAD1, EPHA6, CNTROB, SLC5A6, UBE2N,
CCND2, RHBDL1, KIFC1, VPS18, CNOT2, PRKCQ, ZFP36, LRRC8D, PIP4P1, RNF122, ARL6IP5, RBL2, ATF2, KIAA2013, NET1, SLAMF8, NETO2, ZCCHC10, ETFDH, POLN, LLPH, FMO5, NEK2, SUCNR1, EMC8,
RPL39, CLK3, EXOSC4, EDEM3, DNM2, C7orf25, PLLP, C11orf98, RAD54L, JRKL, TNIP1, SPATA1, TRAV36DV7, ARPC5, C1orf232, TMEM191C, CCND3, PLXNA2, NIP7, SLC24A1, SNRPD1, TMEM267, TMEM109, IDH2, GLMN,
PGM2L1, ACAT2, NQO1, NXT1, ARHGAP31, ALKBH1, MTX3, RPL17-C18orf32, SLC25A23, CD302, SLC35H1, SYNJ1, SCGB2B2, RNASE6, KBTBD4, DCTN6, GNL3, HP1BP3, PKD2L2, GCA, NOC2L, H2BC4, ATP6V1E2, UBA6, SH3RF3,
CFAP43, HELQ, UFSP1, KLHDC1, GLA, NEURL3, RARS1, RALA, TBC1D24, PDGFRA, CTNNBIP1, FAM8A1, ABLIM1, DHFR, LENEP, MTBP, PLA2G15, RTRAF, COPS7A, TMEM182, DR1, SMAP2, TRAF4, RALGPS2, MED19,
BYSL, DNAAF2, FNDC8, PPP1R13L, RBM17, CHIT1, TGFB1, NCAPH2, MLKL, DNAJB4, B2M, KSR1, GPR150, ZNF696, AP2M1, NFE2L1, CRLF3, BMAL2, TMEM134, YWHAH, CRABP2, WBP1, CYP20A1, DTX1, CCSER2,
NOL4L, EMG1, UTP3, SETD5, RCC2, MRPL48, ETV3, KDELR2, NDUFAF2, USP5, CREB3L4, KIAA0930, MAPT, CWC15, SMAD2, TSSC4, ATP5PD, FEZ1, TRIM14, PXMP2, LAMTOR4, SAMTOR, POMP, TRAJ49, DDX51,
ZZEF1, DGKH, PPP1CB, UBIAD1, TMEM219, SELENOK, GBP4, AHCYL2, AIFM2, CDK2AP1, SLC26A6, ZNF205, GPR3, CCNYL1, RBM27, API5, OXNAD1, DTD1, PNPO, ARPC4-TTLL3, LAX1, TMEM18, ISM1, PCDHGA12, ZC2HC1C,
PBK, BLOC1S5-TXNDC5, MAD2L1, TMCC1, MON1B, CALCOCO2, PON2, TRAJ42, FAM193A, RC3H1, DGLUCY, POLR3A, PRPF18, ENOPH1, RHOF, PHGDH, RICTOR, EDEM2, AKAP8L, ECT2, H4C1, DYNC2H1, GEMIN2, GOLGA5, ETNK1,
RPN2, IGBP1, LRRC14B, KLHL36, PPP1R15B, PSMB6, PJVK, RPS6KA4, TBC1D23, MAPKAPK5, MAP4K1, NCOA3, TCEANC2, CDC16, DYRK1B, ARHGEF17, TEN1, ZNF530, ENDOG, TMEM214, MAPKBP1, SGSM3, RPLP1, LYST, LPIN2,
IFIT1, PRPF19, NSMCE1, TSEN54, NEURL4, CSNK1G2, PPME1, ZCCHC4, TAF4, WDR5, PRCC, PDCD1LG2, AP5M1, WDR31, CCP110, RREB1, RABEP1, CRKL, ZNF776, ABHD14A, UBL3, HMGN5, PANK3, PIGK, RNF135,
SMC1B, CDC40, THG1L, SNF8, MIB2, CD59, PITPNM2, KANSL3, FRAS1, COX14, ATP5MC2, ZBTB45, CSNK1G1, PDHB, CBL, NUP188, CNOT7, ZBTB7B, C20orf204, EP400P1, SPNS1, REV3L, YIPF7, VPS26C, ZBTB8A,
LAP3, INHBA, STX5, FXYD3, ZNF781, UBR4, RPRD1A, RBM12, PPP1R21, DNAJA2, EXOSC7, HDAC5, TEX38, GAMT, USPL1, IGLV8-61, LRRC32, TUBE1, MPHOSPH10, PACS1, RAB3GAP1, MSL2, WAC, ATAD2, LOC102723971,
AHNAK, SLC25A38, PPCS, CCDC107, PTK2, SENP3-EIF4A1, BECN1, HCFC2, RGCC, NLK, RASA3, RPS18, DARS1, FADS1, SULF2, HMX3, SUPV3L1, FBXO6, CARMIL2, TMEM259, CHPF, RNF5, KCNN4, GSR, MAN2A1,
CTU1, CXCR6, SPRYD7, MSLNL, NUDT8, PMS2, HOMEZ, CELF6, CNPY2, PCSK5, TUBA1C, NAPSA, KPNA5, PIK3R6, EIF2S1, ZDHHC16, ZSWIM7, PARK7, PHLPP1, MEF2B, NRN1L, EIF2AK2, BST2, HACL1, TRIM11,
RYK, SMG7, ZNF180, DCTPP1, LRP6, PTGR2, PIM3, CPNE7, H2AZ2, TFAM, TRAK2, AKT1S1, MTHFS, DERL3, MARCHF5, MCTP2, SOST, SEC24A, ZKSCAN4, POMT1, ZNF507, GORASP1, CLPTM1L, INPP5K, ILK,
CDCA5, ZBTB34, TMED7, SLX4, CD79B, BSDC1, RNF14, SNRPF, ABHD6, NT5DC1, ADGRG1, CARF, CCDC85C, AUH, C3orf18, APOL6, MEPCE, TSPYL4, PFAS, NLGN2, KCTD7, STK40, TNFAIP8, MTRES1, AP4E1,
TRAJ32, TRAF7, PLEKHH3, ATL2, ANXA2R, RANBP10, DPP3, CTRB1, HLA-DRA, RNPS1, SURF4, GNG7, PPP1R10, LLGL1, BRAT1, PTPRG, TNFAIP1, PNRC1, MAN2C1, PAK1, TCF24, CIAPIN1, IGLV9-49, PUS3, SYNE4,
RBM18, ARFGAP2, ABI3, ATN1, ANKRD34A, RGS5, USP39, MAPDA, RNF185, ATAD5, SLIRP, KLHL3, CHD8, ADGRD1, ATP6V1D, NBR1, ALDH1A2, SEPTIN7, LEPROT, CFAP36, SRP14, ZNF215, RPL41, DGCR8, ACSS2,
PTPN12, GADD45G, RASL11B, PAN3, PPP1R11, TTBK2, TRMT1L, CEP83, RIT1, GTF2E2, SAMD13, SIKE1, DNAL1, GRK6, PRR14L, ITGAE, IGLV4-69, IDH3B, SNX10, PRPF39, IFI35, ITGB3BP, HIPK2, MCM8, ZCCHC2,
ARB2A, HADHA, ZUP1, UBN1, EML2, ZNF675, UBTD1, PGAP3, PRKACB, ORAI1, APPBP2, FARSB, MAN2A2, EMC2, USP12, HYCC2, ILRUN, BTBD7, SRRM1, ZNF319, EGR4, GET4, LOXL3, CHP1, SH3RF1,
MELK, CBX3, TNFRSF14, TRABD, SYTL3, CNNM2, SMG9, PRAG1, EHD3, POFUT1, PRELID3A, TIRAP, MBIP, ZNF280D, MYH10, MRPL17, IKZF3, CRTC2, DLST, CFAP298-TCP10L, HCN3, ZSWIM6, PTGR3, ULK1, SLF2,
PPP1R3B, TMC8, ZNF579, KCNMB1, NEXMIF, EFTUD2, TRIM37, ZNF410, SAA1, MCEE, SLC71A1, PTGES3, CYSRT1, PRDM1, POM121C, SPIB, DIAPH3, SCLT1, LIN7B, TMEM129, ATPAF2, TRMT1, NCAPD2, LAPTM5, IPO4,
RSL24D1, SH3GLB2, CCDC171, WARS2, HROB, FAM174B, UBE2O, TTLL1, FBXO28, NSUN4, SNX4, PAX5, SMIM5, UROS, CDK5RAP2, FAM156A, MROH1, CSHL1, DIP2A, MAP3K1, SAMD3, IRAK2, FPGT, NBDY, MACO1,
XPNPEP3, ODAD3, KLHDC8B, MTMR14, GLIPR1L2, MPZL1, RPS14, TARS3, KDM3A, ZNF511, MBD4, MEST, CFAP70, PPP1R13B, PBX3, FAM167A, ENC1, LRRFIP2, DENND6B, TAS1R3, GLIPR1L1, GIPC1, EIF3K, TMEM80, UBC,
SUPT3H, PCNA, USP22, WBP11, ABCD2, RIOX1, CHD6, CNNM4, TRAP1, RPL12, UBLCP1, TRAF3, INTS12, SYAP1, BCL6, SLC23A3, SWSAP1, BCL7B, RPS27, SCT, PPRC1, MEX3B, CTCF, FAM162A, ZNF260,
SRSF2, CCDC144NL, EXOSC2, MT1M, CERS1, CIAO2B, ZFP90, HLA-DPB1, FLII, CARD11, WDR36, MCM10, E2F5, MGAT4A, C4orf46, H2BC21, PDE4A, NBL1, RGS16, ZNF557, XYLT1, MDM2, SH3BGR, EEF2, PHYH,
SQSTM1, RNF215, SERPINB1, LCLAT1, CLEC17A, SIX5, ZNF239, STIM1, FKBP10, ANG, KCNH4, FRAT1, TMEM87B, USP42, C3orf38, POU2F1, PCYT1A, NFKBID, NUDCD2, NSFL1C, PHTF2, SH3BGRL3, EIF5A, CCDC125, FGF11,
AAR2, ADARB2, FAM111A, STK17B, ELOB, SLC19A2, MOSPD1, ATOSB, C1orf159, NAA50, CCPG1, ADAM22, SNX17, MCRIP2, STRBP, FSBP, IRF5, PIK3R3, NECAP2, RFFL, CMTM7, CPTP, CABP1, TRBJ2-6, MANBAL,
AP2S1, PTPA, CPED1, TPR, CD8A, AKAP10, METTL5, ZFP36L2, MPG, TGIF2, IFT74, ARID3A, TAF1, TUFT1, DDX19A, STXBP3, LYPLA2, FANCM, YEATS2, ZSCAN2, FAM199X, MIER2, WDR53, TRIM39, C6orf89,
FIRRM, SOCS5, HERC3, MBD3L1, PALD1, CFAP77, LRRIQ3, UST, FUCA2, DOHH, ATR, ALG9, CPSF6, CTDSP2, ZNF799, PIM1, RNASE4, TNF, JSRP1, NCKIPSD, JUNB, DDIT4, ING5, MSL1, EBI3,
SDK1, MIGA1, EMC6, EXT1, TOR2A, CUL9, MYC, PPIL6, GID4, MRPL24, PPP1R3F, C2orf69, SMARCD2, PNPLA4, MCRIP1, INSM2, IZUMO1, TDG, RPL14, MRPS28, PRND, EOLA2, NLN, NCOA5, ZNF852,
NSUN6, FGGY, SEPTIN11, SRGN, CEP85L, RIC8A, H2BC17, ZNF235, KRCC1, UBQLN4, FYTTD1, FRYL, TAF12, SAV1, ZNF821, FBXO30, PDCD2, PRIM1, RNF130, GAS1, ZNF737, NPRL3, ZNF207, DLG2, TACR1,
POLR1D, POLR2C, SLC39A6, ANKAR, ZNF160, GPR183, BEST1, RHOV, RPL37, CFAP210, TMEM185A, KHDC1, FOXO1, PPP4R3B, NTMT1, P4HB, EIF4B, ADAM28, CSTF1, OTUD1, PIERCE1, DERPC, DNAAF5, ST3GAL3, TAF5L,
NPAT, NOCT, PAQR3, H1-10, ARSK, ORC2, WNT1, PRDX6, CLHC1, CENPW, BAIAP2L1, PAK6, EIF4EBP1, MYG1, THTPA, NEK1, ATRN, CAMTA1, EIF2B2, BRI3BP, PNRC2, CARNMT1, RAPH1, ITGB3, ZNF304,
SLC39A3, TRA2A, C18orf32, CYP2E1, ST7, ZSCAN31, ZNF79, GGNBP2, SNAI1, HEATR5A, COX20, TIMELESS, UBA52, IRS2, PCIF1, TSPAN33, IGHJ5, ULBP1, RPE, ZNF706, COPB1, ERBIN, DMXL2, MXD4, SCN5A,
WRAP73, ZNF529, INKA1, UGGT2, GFI1, PARN, VIM, CENPB, TRIM27, C1GALT1, ZNF594, C18orf54, RRAGD, DUSP5, ACTN3, HIGD1A, SLC33A1, PAFAH1B3, IFTAP, TRAPPC9, FUT7, USP2, PTPDC1, LY9, BBS10,
NUCB1, BLOC1S5, OPTN, CAPNS1, ETV2, OXA1L, MYLK3, ATPSCKMT, HDAC10, MPPE1, POMGNT2, TSC22D2, PELI1, EFNB2, MPST, TMEM97, DIDO1, TAF5, TRIM66, BMP8B, RIBC1, HPN, PPIL1, HCLS1, ZBTB10,
TOMM40L, TPH2, ZNF543, OPRL1, KIF21B, RNF8, GLB1, ADORA2A, ZCCHC8, SLAMF6, ARPC1A, TMEM39A, SP140L, PNPLA8, TMEM231, ELAC1, DOCK10, DNAJA3, IQSEC1, L3MBTL4, TMCO6, ZNF407, MYOCD, SLC9A9, ECI1,
EIF3A, MAP3K8, F2R, OTOP2, PPP6R2, CASP1, SLC35E4, FBXL13, PKIA, NIBAN1, NIN, REEP5, TRIM8, CREB5, DNAJB2, DGKA, CES3, APLF, DNAJC17, EXD2, BDH2, IL12B, FASTKD1, PIK3C2B, SLC35F5,
FGFR1OP2, RHOB, NECTIN1, CPEB4, OSR2, DMWD, CFAP96, CDK2, CCDC28B, GGA3, RNF115, PLK2, ZNF362, ZW10, NADSYN1, LARP4, KISS1R, AZI2, RPF2, NPM2, MAP2K3, ATP10D, RIMBP2, CNTRL, DICER1,
RINT1, FZR1, TUBG1, PPIB, MICAL3, ARMC10, GOLPH3L, ANKRD33, CYBRD1, BEX4, ZC3HAV1L, PLCL2, NDUFS5, RPS4X, STK35, SLC33A2, MXI1, FBXL14, WNT10A, MIIP, LCA5L, IPO8, TMOD2, ACTR10, PDE1B,
PFN4, SLTM, PTPRC, RASD1, C4orf33, FAABTP, HYAL2, RPL13, CP, RBM6, GOLGA8B, SND1, SLC67A2, COPE, ELF4, IMMT, RAP2B, TSGA10, LHPP, ZBTB7C, SAP30L, LTB, AFG3L2, ADAM17, DORIP1,
CDC50A, EDEM1, INTS13
